NONMMUG042025
Mus musculus, miEAA, NPInter mature

microRNAs (5):
- mmu-miR-329-3p
- mmu-miR-362-5p
- mmu-miR-532-5p
- mmu-miR-6339
- mmu-miR-6386
